# 145 min post first-cleavage Ce

Organism: Caenorhabditis elegans
Source: WormBase development annotations

The time period encompassing the 145th minute post first cleavage at 20 Centigrade with respect to Sulston's lineage tree.

Genes expressed at this stage: WBPaper00040986 (84):
alr-1, aptf-4, attf-2, B0310.2, cdc-5L, ceh-21, ceh-27, ceh-32, ceh-36, ceh-43, ceh-6, cep-1, cnd-1, cwn-1, die-1, dpl-1, dsl-1, dve-1, eef-1A.1, egl-27, egl-5, elt-6, elt-7, end-3, eor-1,
F16B12.6, F21D5.9, F38C2.7, fkh-4, gadr-1, glp-1, his-72, hlh-1, hlh-26, hlh-3, hmg-1.2, hmg-11, hnd-1, hsp-3, isw-1, lin-1, lin-11, lin-13, lin-26, lin-39, lir-2, lsy-27, med-2, mep-1, mir-57,
mml-1, moe-3, myrf-2, nfyb-1, nhr-2, nhr-25, nhr-57, nhr-69, pal-1, pbrm-1, pes-1, pgp-2, pha-4, R144.3, ref-1, ref-2, sdc-2, sdz-28, sdz-38, sea-1, skr-8, sma-9, sup-37, swsn-7, T22C8.3,
tbx-11, tbx-35, tbx-37, tbx-38, tbx-8, tlp-1, tps-2, unc-130, ZK185.1

Identifier: WBls:0000256
Parent terms: is a occurrent; is a C. elegans life stage occurring during gastrulation; part of gastrulating embryo Ce
